Transcription factor: ZNF490 (zinc finger protein 490)
Species: Homo sapiens
Database: ChEA3 tissue library, skin
Content: genes co-expressed with the factor in samples of this tissue

Co-expressed genes (300):
CFAP74, FRRS1L, SPIB, KIF6, NCMAP, HAMP, CYP1A2, SLC26A8, LRRC36, RPS6P20, KCNE1, RP11-586D19.1, FCAR, NLRP12, MORN3, MYT1L, NPFFR1, BCL2L15, ZNF713, PPP5D1P, CTD-2521M24.4, TCF23, MEFV, PSPN, PDCD6IPP2,
TPTE2P2, AC110926.4, CTRC, C8orf34, CEACAM22P, CFAP221, RP11-44F14.1, ATP1A4, KCNA7, RP11-566K19.12, CYP3A43, RP11-307A17.2, PTCHD1, WDR93, ADGRD2, ABCC6, C2orf92, RP11-15G8.1, C5AR2, MYCBPAP, AP006285.1, AP006285.2, ZNF382, IYD, NUGGC,
WDR31, SAG, TMEM266, CLNK, ZBTB8B, FAM227A, ZNF556, CFAP97D1, RP11-153I24.5, SCIMP, CAPS, PLEKHD1, ZNF169, LRRC74B, CCDC198, ZNF716, ASB18, PRR27, ABHD1, AGXT, CA5A, ZNF969P, SVOP, RP11-169L17.3, MRPS17P1,
LILRB1, KCNG4, VSIG1, LILRA2, ADGRG2, YWHAQP5, ANKRD62, RP11-124D2.7, TMEM78, TMEM213, AC156455.2, AC073065.3, KCNK3, OR51E2, STMND1, LINC03042, PDE4C, KCTD19, TRIM73, ZNF385C, RP5-1000K24.2, CFAP299, F2RL3, GRM6, SLC28A2,
AC016712.1, BEND2, AGBL4, GYG2P1, AK9, IL12RB1, ACBD7, PTGES3L, CDH7, DAND5, RP11-286N22.8, TERB1, CCDC30, SPMIP5, CDC20B, TLR10, IZUMO2, DACT3, HCAR1, FFAR4, RP11-809N15.3, SLC5A5, POLN, MTCO1P25, TSLIG3C,
CRX, USHBP1, EFCAB12, RBM22P2, MDS2, CATSPERG, SCN3B, C2orf81, CCNB3P1, DOC2A, MSANTD1, WNT9B, FBXO24, RP11-617J18.1, CREG2, GOLGA6L22, SLC52A1, CTCFL, LGSN, ZNF554, HYAL4, SLC14A2, CTB-134H23.3, SULT2A1, HSD17B13,
ZNF774, ZIM3, SIGLEC8, IZUMO1, RP11-229P13.2, PRR19, RP11-77H9.1, MOBP, EXD1, FCRL2, PDZD7, RSPH10B, RP11-52B19.10, C1orf167, OLA1P3, ZNF785, NIBAN3, AC009967.3, RP11-270M14.1, TTC16, SPATA21, IAPP, LILRA6, NPHP1, TASL,
PCDHGA6, CRPPA, DRC8, ZNF665, C16orf89, PRND, CATIP, GALR1, CCDC62, NWD1, RSPH10B2, AC005176.2, ZNF674, HMGB1P39, ARL11, RHEX, NPAP1, MTND4P30, KIR3DX1, MAGIX, RP11-339B9.1, NMNAT1, FAM153CP, LY9, RP11-551L14.4,
CCDC158, POU5F1B, AC111200.2, ZNF835, RP11-624J6.2, PLA2G2C, SMIM31, RP11-74M13.4, ADAM29, ST18, RP11-58E21.1, CDH17, CRTAM, PDE6A, TMPRSS11BNL, SIDT1, SLC36A2, SRARP, A1BG, RP11-1016B18.1, RPLP0P2, SV2C, CTC-281F24.3, CMB9-22P13.1, LGI1,
ADRA1A, STRC, AP4S1, FFAR2, CHST6, ZNF843, AC005281.1, SLC13A5, GEMIN6, TMEM105, SSTR2, SLC11A1, RASGRP3, WDR17, CSTL1, RP11-583F2.1, ASGR1, TOGARAM2, CABP4, RP1-296G17.3, EFCAB11, EFCAB6, KLB, FBXW10, CDHR4,
CYP17A1, PKD1L2, RP11-346I3.2, FLT3LG, DGKB, RHBG, ONECUT3, CHRNB4, ATP6V0D2, LRRD1, RAD9B, TLCD3B, ZNF383, AC019109.1, DNM1P46, RP11-483G21.3, MKRN9P, VENTXP4, OTUD6A, SYT5, COL28A1, SCN1A, HAP1, SEPTIN14, GP2,
DNAJC5B, FAM74A4, ZNF620, ACTG1P9, NEK5, CFAP92, MRLN, HMGB1P8, KLF2P4, DIRAS2, WFDC8, ZNF793, KCNE3, FAM186A, SLC19A3, CASP16P, IFT22, ACOXL, AC063976.7, CIBAR1P2, RP11-804M7.1, CDH18, C17orf75, RP1L1, MPIG6B
